Organism: Homo sapiens
Source: Rat Genome Database disease ontology annotations
Evidence codes: IAGP association of genotype and phenotype

Genes annotated directly (1):
- HMGCS1 (3-hydroxy-3-methylglutaryl-CoA synthase 1): IAGP from ClinVar; IAGP from OMIM; IAGP from ClinVar PMID:25741868

Disease: congenital myopathy 28
A congenital myopathy characterized by exercise intolerance and early fatigue that has material basis in homozygous or compound heterozygous mutation in the 3-hydroxy-3-methylglutaryl-CoA synthase 1 gene on chromosome 5p12.
Identifier: DOID:0061259
Synonyms: congenital myopathy 28 with rigid spine
Parent terms: is a autosomal recessive disease; is a congenital myopathy
